ferrous iron binding
Escherichia coli K-12, Gene Ontology annotations

Binding to a ferrous iron ion, Fe(II).

Identifier: GO:0008198
Parent terms: is a iron ion binding
Aspect: molecular function
Evidence codes: IBA biological aspect of ancestor; IDA direct assay; IEA electronic annotation

Genes annotated directly (26):
- adeD (adenine deaminase): enables, IDA PMID:21998098
- adhE (fused acetaldehyde-CoA dehydrogenase and Fe-dependent alcohol dehydrogenasealdehyde/alcohol dehydrogenase AdhE): enables, IDA PMID:1325457
- alkB (DNA oxidative demethylase): enables, IDA PMID:12226667; IDA PMID:16482161; IBA
- codA (cytosine/isoguanine deaminase): enables, IDA PMID:8226944
- cpdA (cAMP phosphodiesterase): enables, IDA PMID:4355491
- cyaY (frataxin CyaY): enables, IDA PMID:15276847; IBA
- def (peptide deformylase): enables, IDA PMID:9610360
- ftnA (ferritin iron storage protein): enables, IBA
- ftnB (putative ferritin-like protein): enables, IBA
- fucO (L-1,2-propanediol oxidoreductase): enables, IDA PMID:9851711
- galT (galactose-1-phosphate uridylyltransferase): enables, IDA PMID:7727423
- garD (galactarate dehydratase): enables, IDA PMID:9772162
- glaH (glutarate dioxygenase GlaH): enables, IDA PMID:30498244; IEA
- iscA (iron-sulfur cluster insertion protein IscA): enables, IDA PMID:14720122
- iscU (scaffold protein for): enables, IBA
- iscX (accessory): enables, IDA PMID:24810328; IBA
- map (methionine aminopeptidase): enables, IDA PMID:18669631
- mhpB (3-carboxyethylcatechol 2,3-dioxygenase): enables, IDA PMID:8399388; IEA
- norR (DNA-binding transcriptional dual regulator NorR): enables, IDA PMID:16193057
- roxA (50S ribosomal protein L16-arginine 3-hydroxylase): enables, IDA PMID:24530688
- rpe (ribulose-phosphate 3-epimerase): enables, IDA PMID:21402925
- tauD (taurine dioxygenase): enables, IDA PMID:11955067
- tdh (threonine dehydrogenase): enables, IDA PMID:22411989
- uxaA (D-altronate dehydratase): enables, IDA PMID:3038546
- uxuA (D-mannonate dehydratase): enables, IDA PMID:3038546; IDA PMID:4581499
- ygiD (4,5-DOPA dioxygenase extradiol): enables, IEA
